positive regulation of cyclic nucleotide-gated ion channel activity (GO:1902161)
Homo sapiens, miEAA, GO Annotations indirect mature

microRNAs (9):
- hsa-miR-101-3p
- hsa-miR-132-3p
- hsa-miR-144-3p
- hsa-miR-145-5p
- hsa-miR-223-3p
- hsa-miR-335-5p
- hsa-miR-433-3p
- hsa-miR-494-3p
- hsa-miR-509-3p
